Organism: Mus musculus
Source: miEAA, GO Annotations indirect mature

microRNAs (16):
mmu-miR-3090-5p mmu-miR-1927 mmu-miR-29b-3p mmu-miR-15a-5p mmu-miR-1a-3p mmu-miR-466q mmu-miR-329-3p mmu-miR-29a-3p mmu-miR-133a-3p mmu-miR-3065-5p mmu-miR-362-3p mmu-miR-494-3p mmu-miR-466i-3p mmu-miR-362-5p mmu-miR-346-3p mmu-miR-18a-5p

microRNA set: regulation of establishment or maintenance of cell polarity (GO:0032878)
